FOXN2 (Homo sapiens): relations recorded in MSigDB transcription factor motif sets

FOXN2 has its expression controlled by REPIN1; YY1.